Telangiectasia of the skin
Homo sapiens, DisGeNET, all sources

UMLS: C4022018
Class: Finding

Score 0.1 to 0.3 (56):
- ACVRL1 (activin A receptor like type 1)
- ABCC6 (ATP binding cassette subfamily C member 6)
- ATM (ATM serine/threonine kinase)
- CAV1 (caveolin 1)
- CCR6 (C-C motif chemokine receptor 6)
- COL3A1 (collagen type III alpha 1 chain)
- CCN2 (cellular communication network factor 2)
- CYLD (CYLD lysine 63 deubiquitinase)
- DDB2 (damage specific DNA binding protein 2)
- DKC1 (dyskerin pseudouridine synthase 1)
- ENG (endoglin)
- ERCC2 (ERCC excision repair 2, TFIIH core complex helicase subunit)
- ERCC3 (ERCC excision repair 3, TFIIH core complex helicase subunit)
- ERCC4 (ERCC excision repair 4, endonuclease catalytic subunit)
- ERCC5 (ERCC excision repair 5, endonuclease)
- GDF2 (growth differentiation factor 2)
- GLA (galactosidase alpha)
- HLA-DRB1 (major histocompatibility complex, class II, DR beta 1)
- IL7 (interleukin 7)
- IRF5 (interferon regulatory factor 5)
- LBR (lamin B receptor)
- LIG4 (DNA ligase 4)
- LMNA (lamin A/C)
- SMAD4 (SMAD family member 4)
- NAGA (alpha-N-acetylgalactosaminidase)
- PARN (poly(A)-specific ribonuclease)
- ENPP1 (ectonucleotide pyrophosphatase/phosphodiesterase 1)
- PIK3CA (phosphatidylinositol-4,5-bisphosphate 3-kinase catalytic subunit alpha)
- RASA1 (RAS p21 protein activator 1)
- TERC (telomerase RNA component)
- TERT (telomerase reverse transcriptase)
- VHL (von Hippel-Lindau tumor suppressor)
- WRN (WRN RecQ like helicase)
- XPA (XPA, DNA damage recognition and repair factor)
- XPC (XPC complex subunit, DNA damage recognition and repair factor)
- XRCC4 (X-ray repair cross complementing 4)
- IKBKG (inhibitor of nuclear factor kappa B kinase regulatory subunit gamma)
- USP8 (ubiquitin specific peptidase 8)
- CIB1 (calcium and integrin binding 1)
- TMC6 (transmembrane channel like 6)
- TINF2 (TERF1 interacting nuclear factor 2)
- RTEL1 (regulator of telomere elongation helicase 1)
- SOX18 (SRY-box transcription factor 18)
- WRAP53 (WD repeat containing antisense to TP53)
- NOP10 (NOP10 ribonucleoprotein)
- NHP2 (NHP2 ribonucleoprotein)
- ELMO2 (engulfment and cell motility 2)
- CDH23 (cadherin related 23)
- PORCN (porcupine O-acyltransferase)
- USB1 (U6 snRNA biogenesis phosphodiesterase 1)
- KIAA0319L (KIAA0319 like)
- CTC1 (CST telomere replication complex component 1)
- SLC2A10 (solute carrier family 2 member 10)
- ANTXR2 (ANTXR cell adhesion molecule 2)
- TMC8 (transmembrane channel like 8)
- ARL6IP6 (ARF like GTPase 6 interacting protein 6)
